Curated Gene Ontology annotations of one organism
Evidence codes: ISS sequence or structural similarity

mitochondrial inner membrane (cellular component, GO:0005743)
- MT-CYB (Cytochrome b): located in, ISS

Organism: Lionycteris spurrelli
